# Seven-beta-strand methyltransferase motif containing

Organism: Homo sapiens
Source: HGNC gene groups

References: PMID:39351878.

7BS protein methyltransferases (38):
ANTKMT, ATPSCKMT, CAMKMT, CARM1, CARNMT1, CSKMT, DOT1L, EEF1AKMT1, EEF1AKMT2, EEF1AKMT3, EEF1AKMT4, EEF2KMT, ETFBKMT, HEMK1, HEMK2, LCMT1, METTL13, METTL18, METTL21A, METTL21C, METTL22, METTL23, METTL9, NDUFAF7, NTMT1,
NTMT2, PCMT1, PCMTD1, PCMTD2, PRMT1, PRMT2, PRMT3, PRMT5, PRMT6, PRMT7, PRMT8, PRMT9, VCPKMT

7BS DNA/RNA methyltransferases (57):
METTL8, METTL6, METTL2B, NSUN6, CMTR2, LCMT2, FTSJ1, MRM2, METTL16, BCDIN3D, TRMT2B, NSUN2, BUD23, ALKBH8, THUMPD3, TRMT61A, METTL14, TRMT61B, DNMT3A, NSUN3, METTL15, TFB2M, CMTR1, MEPCE, METTL3,
NSUN4, DIMT1, DNMT1, METTL2A, TRMT44, METTL1, TRMT13, NOP2, TRMT1, RRP8, FBL, THUMPD2, FBLL1, NSUN7, TRMT2A, HENMT1, TFB1M, TRMT9B, METTL5, TRMT1L, RNMT, DNMT3L, TGS1, METTL4, FTSJ3,
TRDMT1, ZCCHC4, DNMT3B, NSUN5, TRMT5, PCIF1, TRMT11

7BS small molecule methyltransferases (18):
- AS3MT (arsenite methyltransferase)
- ASMT (acetylserotonin O-methyltransferase)
- ASMTL (acetylserotonin O-methyltransferase like)
- CARNMT1 (carnosine N-methyltransferase 1)
- COMT (catechol-O-methyltransferase)
- COMTD1 (catechol-O-methyltransferase domain containing 1)
- COQ3 (coenzyme Q3, methyltransferase)
- COQ5 (coenzyme Q5, methyltransferase)
- GAMT (guanidinoacetate N-methyltransferase)
- GNMT (glycine N-methyltransferase)
- HNMT (histamine N-methyltransferase)
- INMT (indolethylamine N-methyltransferase)
- NNMT (nicotinamide N-methyltransferase)
- PNMT (phenylethanolamine N-methyltransferase)
- TMT1A (thiol methyltransferase 1A)
- TMT1B (thiol methyltransferase 1B)
- TOMT (transmembrane O-methyltransferase)
- TPMT (thiopurine S-methyltransferase)

7BS orphan methyltransferases (9):
CIAPIN1 FASN GSTCD METTL17 METTL24 METTL25 METTL25B METTL26 METTL27

7BS non-methyltransferases (5):
NDUFAF5, SAMTOR, SMS, SRM, TYW2

Identifier: HGNC group 1400
Parent terms: subgroup of Methyltransferase families grouped by structure
Child terms with annotated genes: 7BS protein methyltransferases (38); 7BS DNA/RNA methyltransferases (57); 7BS small molecule methyltransferases (18); 7BS orphan methyltransferases (9); 7BS non-methyltransferases (5)
